Gene list: placenta
Species: Homo sapiens
Database: Harmonizome dataset ProteomicsDB Cell Type and Tissue Protein Expression Profiles
Description: The vascular organ in mammals except monotremes and marsupials that unites the fetus to the maternal uterus and mediates its metabolic exchanges through a more or less intimate association of uterine mucosal with chorionic and usually allantoic tissues; also: an analogous organ in another animal. (BRENDA Tissue and Enzyme Source Ontology, BTO_0001078)
Set type: cell type or tissue
Association: protein-cell type or tissue associations by differential expression of protein across tissues and cell types
Measurement: protein expression by mass spectrometry

High expression (60):
- RASA1 (RAS p21 protein activator 1)
- PDIA3 (protein disulfide isomerase family A member 3)
- MOGS (mannosyl-oligosaccharide glucosidase)
- SLC2A1 (solute carrier family 2 member 1)
- AP2S1 (adaptor related protein complex 2 subunit sigma 1)
- DDOST (dolichyl-diphosphooligosaccharide--protein glycosyltransferase non-catalytic subunit)
- ERP44 (endoplasmic reticulum protein 44)
- TMEM43 (transmembrane protein 43)
- ANXA5 (annexin A5)
- RDH13 (retinol dehydrogenase 13)
- SEPTIN11 (septin 11)
- SSR1 (signal sequence receptor subunit 1)
- POGLUT3 (protein O-glucosyltransferase 3)
- GNB2 (G protein subunit beta 2)
- KDSR (3-ketodihydrosphingosine reductase)
- DLG1 (discs large MAGUK scaffold protein 1)
- POR (cytochrome p450 oxidoreductase)
- ANXA1 (annexin A1)
- DCAF1 (DDB1 and CUL4 associated factor 1)
- CYB5R3 (cytochrome b5 reductase 3)
- SCARB2 (scavenger receptor class B member 2)
- CNPY2 (canopy FGF signaling regulator 2)
- ABHD16A (abhydrolase domain containing 16A, phospholipase)
- ACADVL (acyl-CoA dehydrogenase very long chain)
- CKAP4 (cytoskeleton associated protein 4)
- UFSP2 (UFM1 specific peptidase 2)
- PGRMC2 (progesterone receptor membrane component 2)
- HACL2 (2-hydroxyacyl-CoA lyase 2)
- DAD1 (defender against cell death 1)
- OGDH (oxoglutarate dehydrogenase)
- PI4KA (phosphatidylinositol 4-kinase alpha)
- CD59 (CD59 molecule (CD59 blood group))
- RPN2 (ribophorin II)
- GNB1 (G protein subunit beta 1)
- SCAMP2 (secretory carrier membrane protein 2)
- LMAN1 (lectin, mannose binding 1)
- SPCS2 (signal peptidase complex subunit 2)
- NFXL1 (nuclear transcription factor, X-box binding like 1)
- MLEC (malectin)
- MTCH1 (mitochondrial carrier 1)
- MFN2 (mitofusin 2)
- PDIA5 (protein disulfide isomerase family A member 5)
- RP2 (RP2 activator of ARL3 GTPase)
- TFRC (transferrin receptor)
- HSP90B1 (heat shock protein 90 beta family member 1)
- CMAS (cytidine monophosphate N-acetylneuraminic acid synthetase)
- ABHD12 (abhydrolase domain containing 12, lysophospholipase)
- LMNA (lamin A/C)
- HIBADH (3-hydroxyisobutyrate dehydrogenase)
- NPTN (neuroplastin)
- P4HB (prolyl 4-hydroxylase subunit beta)
- AP2A2 (adaptor related protein complex 2 subunit alpha 2)
- OS9 (OS9 endoplasmic reticulum lectin)
- UTS2 (urotensin 2)
- HS1BP3 (HCLS1 binding protein 3)
- DIAPH2 (diaphanous related formin 2)
- NUP58 (nucleoporin 58)
- PCYOX1 (prenylcysteine oxidase 1)
- TPM4 (tropomyosin 4)
- RMDN3 (regulator of microtubule dynamics 3)

Low expression (375):
TXNDC17, LTA4H, PSPH, CARS2, GPI, ATG4B, AAMP, ZPR1, NDUFAF2, PFAS, HMGCS1, RRP1B, UBE2Z, GART, TSNAX, TRMT1, ATXN10, IPO11, SFN, NAA25, RANBP1, NLE1, MPI, ADSL, NCAPD2,
NT5DC1, RBM39, DTD1, PSMG3, ISCU, NUP62, UBXN1, MYG1, TARS2, MTPN, ACAD9, FOXK1, IPO9, DPP9, UBL5, HSPH1, MTDH, HAT1, SRP14, MVD, PFDN5, TTLL12, PNPT1, SSB, NAA50,
DNAAF5, UBA6, PPID, DNAJA2, XPO5, PLAA, TCEA1, DNAJC7, NTMT1, ADSS2, CFDP1, CSTF3, METTL3, DCUN1D1, RRM2B, MAT2A, LSM6, SSU72, LSM4, CRLF3, IPO4, BABAM1, NT5C3A, PHAX, IMPA1,
UBE2V2, RIDA, PPP5C, HNRNPUL1, SRM, NRDC, NPM3, TRNT1, DDX5, CACYBP, ADISSP, EIF4G3, NAA15, HINT1, RPL35A, GNPNAT1, NIFK, UAP1, DCPS, COPS8, CERT1, LACTB2, STIP1, GRSF1, GTF2I,
BYSL, UBQLN2, NUBP1, TBCA, BCCIP, FKBP5, SUMO1, FADD, CDC5L, PPP1CC, PIN1, OLA1, TUBB4A, CHD1L, HEATR3, RAP1GDS1, DNM1L, LCLAT1, SORD, HSPBP1, HEBP2, EIF3H, RRP15, CCDC124, TBCC,
PCBD1, MGST1, HPF1, YARS1, PPP1R14B, NASP, ARL3, GMPS, PPM1G, PLPBP, TP53RK, GTF2E1, AARS1, NAA10, TRMT112, TKFC, METAP1, IPO5, PARP1, ARMC6, C11orf58, SLC35F6, LOC102725214, NUDCD2, PSMD14,
HARS1, HDDC2, NIF3L1, ENSA, FUS, PHF6, RFC2, TPD52, TNPO3, PRPS2, ABCE1, NOP14, STUB1, THOP1, HTATSF1, ASL, MRI1, PPAT, DBI, BID, NIT2, SYAP1, MSH6, UBR7, ENO2,
DDX20, SRA1, RRP9, UNC45A, GNL1, LZIC, RIC8A, VTA1, VPS4A, STAT1, YWHAB, YBX3, BZW1, TARS1, RTF2, DFFA, MAP2K1, IMPDH1, DCTD, UBA2, CARS1, EDF1, PSMD10, FDPS, NAE1,
RPE, ANP32A, C9orf78, AMPD2, CTPS1, PAFAH1B3, LYAR, NEDD8, UBA5, GEMIN4, JPT1, SNX1, WAC, TTC27, PSAT1, CBFB, IRGQ, CAPRIN1, VBP1, OXCT1, MARS1, ELP2, THUMPD3, EIF4G1, PEPD,
NUDC, ILKAP, PPA1, GPS1, UBL7, NOSIP, EEF1D, EIF2AK2, OXR1, RNASEH2A, NUDT1, CRELD2, XPOT, ACTL6A, BUD31, RABGGTB, NELFB, PREP, NPM1, EIF5, PSMG2, NAP1L4, FAM162A, NME1, PTGES3,
DRAP1, U2SURP, PBDC1, MCM7, POLR1D, FARSA, DDX39A, MCM3, SCRN1, RPRD1B, PCBP2, ADAR, GBE1, TCOF1, CPSF7, NONO, TBCB, THYN1, DNPH1, BAZ1B, PPIL1, PAPSS1, EIF6, EXOSC7, TMPO,
PGP, CS, DNAJC8, STMN1, RFC5, IARS1, ADI1, ALDOC, KARS1, RNPEP, MRPL24, VARS1, PHPT1, FUBP3, GATAD2A, SAE1, DHX36, PRRC2C, MTHFD1, DPP3, NPLOC4, EIF3G, PEA15, YBX1, RPL38,
TCP1, GOT1, SMC2, NACA, POLR1C, RPA2, FUBP1, MT-ND4, PFDN2, RPAP3, EXOSC4, ISOC2, PAM16, PPP6R3, ACACA, UBE2G1, PNO1, NARS1, PUS7, EIF4E2, CSK, NDRG3, PGD, CUL4B, STMN2,
SMC4, SRP72, ARHGDIA, UBE3A, OCIAD2, PPP2R5A, PPP1R11, RBBP7, TBCD, UBA1, LETM1, HSP90AB1, MRPS6, MRPS14, GMDS, OAT, RSL1D1, ELP1, PPP2R5D, MATR3, HARS2, ARIH1, MMS19, TRIM32, SNRPD3,
PRPSAP2, RPS29, HSPA9, EXOSC6, RFC4, PRCC, CHMP5, TBL3, RCC2, ORC4, CLINT1, NLN, OGFR, PRKRA, PSME3, GDI2, HPRT1, MRPL46, RBM14-RBM4, MRPS28, TRMT6, FABP5, ATIC, UBA3, MRTO4
